Organism: Mus musculus
Source: miEAA, GO Annotations indirect mature

microRNAs (55):
- mmu-miR-1187
- mmu-miR-1198-5p
- mmu-miR-124-3p
- mmu-miR-133b-3p
- mmu-miR-145b
- mmu-miR-155-5p
- mmu-miR-15a-5p
- mmu-miR-17-5p
- mmu-miR-181a-5p
- mmu-miR-185-5p
- mmu-miR-190a-5p
- mmu-miR-1943-5p
- mmu-miR-200a-3p
- mmu-miR-200b-3p
- mmu-miR-203-5p
- mmu-miR-204-5p
- mmu-miR-218-5p
- mmu-miR-223-3p
- mmu-miR-27a-3p
- mmu-miR-27b-3p
- mmu-miR-297a-5p
- mmu-miR-297b-5p
- mmu-miR-297c-5p
- mmu-miR-301b-3p
- mmu-miR-3059-5p
- mmu-miR-30e-5p
- mmu-miR-324-3p
- mmu-miR-329-3p
- mmu-miR-335-3p
- mmu-miR-340-5p
- mmu-miR-344d-3p
- mmu-miR-344e-3p
- mmu-miR-34b-5p
- mmu-miR-362-3p
- mmu-miR-362-5p
- mmu-miR-374c-5p
- mmu-miR-381-3p
- mmu-miR-410-3p
- mmu-miR-434-3p
- mmu-miR-466a-5p
- mmu-miR-466d-5p
- mmu-miR-466e-5p
- mmu-miR-466i-5p
- mmu-miR-466k
- mmu-miR-466l-5p
- mmu-miR-466p-5p
- mmu-miR-466q
- mmu-miR-511-3p
- mmu-miR-539-3p
- mmu-miR-574-5p
- mmu-miR-653-5p
- mmu-miR-673-5p
- mmu-miR-680
- mmu-miR-690
- mmu-miR-9-5p

microRNA set: lens morphogenesis in camera-type eye (GO:0002089)
